M059J
Homo sapiens, Harmonizome dataset COSMIC Cell Line Gene Mutation Profiles

disease: malignant glioblastoma; glioma (Cell Line Ontology, CLO_0007445)

Set type: cell line
Association: gene-cell line associations by mutation of gene in cell line
Measurement: gene mutation by data aggregation

Genes (326):
ABCA4, ABHD17A, ACAD10, ACSM1, ACSS1, ADAMTSL1, ADAMTSL2, ADCY1, ADCY6, ADGB, ADGRL1, ADRB2, AFG3L2, AHNAK, ALDH2, ALMS1, ALPP, AMBRA1, AMELX, ANG, ANK1, ANKRD30A, ANKRD36C, ANXA9, ARHGAP28,
ASTN2, ATAD3B, ATG3, ATP2A3, AWAT2, B3GNT6, BACH2, BCL11B, BCL9, BEGAIN, BSN, C1QA, CABS1, CAD, CARD8, CATSPERT, CCNE1, CD300E, CDH12, CERCAM, CFAP65, CHD1, CHMP1A, CHRM2, CHRNA4,
CNTNAP4, COBLL1, COG1, COL11A2, COL25A1, COMP, COP1, COX6A1, CPM, CPNE8, CPXM2, CREB3L3, CRNN, CRYBG1, CTAGE4, CTSZ, CYP2A7, CYP4F2, CYYR1, DBH, DCDC1, DCDC2, DCDC2B, DCHS2, DHDH,
DHX30, DHX32, DLEC1, DNAH10, DNAH9, DNAJC8, DOP1A, DPP6, DRC1, EIF5A, ELP1, ENAH, ENO1, ENPP4, ENTPD1, EP400, EPB41L2, EPHA7, EPHA8, EPN3, ERBB2, ERO1A, ETNK2, EXOSC9, FAM181A,
FAM184A, FAM81A, FANCA, FAP, FBXO10, FER1L6, FFAR2, FGFR3, FICD, FSCB, GABBR1, GALNT17, GANC, GCN1, GDF3, GGT1, GNAT2, GPN1, GPR157, GPR50, GRIN2A, GTF2H1, HFM1, HLA-C, HSD3B2,
HSPA6, HTATIP2, HYDIN, HYLS1, IGF2BP3, IL1R1, IMPG1, INHBA, INO80E, ITGA10, ITGA5, JAK1, KCNN2, KCNT1, KCNT2, KCTD7, KIF21A, KLHL36, KRT34, KRT8, KRTAP4-2, KTN1, L3MBTL3, LGI2, LMTK1,
LRFN2, LRRC41, LRRC53, LTBP4, MASP1, MAST2, MEI1, MLPH, MORC1, MROH2B, MTNR1B, MUC4, MUC5AC, MUC5B, MYH4, MYOM2, MYOM3, NAA50, NAXE, NBPF10, NCDN, NCKAP1L, NECAP2, NEFH, NEIL1,
NEO1, NFE2L2, NIPBL, NLRP14, NLRP2, NPHP3, NTN5, NUP153, NUP98, NUTM2B, OBI1, ODAD3, OR2J2, OR2L8, OR51B6, OR5V1, OR6N1, OSGEPL1, OTOP2, PAFAH2, PCDH9, PCDHA1, PCDHAC2, PCDHGA1, PCDHGB2,
PDE10A, PDE2A, PDLIM3, PDZD2, PHACTR4, PHF1, PHF14, PIK3CG, PIK3R3, PILRA, PKN1, PKP3, PLXNB2, PM20D1, PNMA8B, POLM, POLR1B, POLR2G, POLR2H, POMT1, POTEF, PPIE, PPP1CC, PREX1, PRH1,
PRICKLE2, PRKDC, PROKR1, PRPF6, PRSS3, PRSS45P, PSG6, PTEN, PTGS1, PTMS, PTPN4, PTPRZ1, PUS1, PWP1, R3HDM2, RAB3C, RABGAP1L, RAD54B, RAP1GAP, RASGRP4, RB1, RNASET2, ROCK1, RPS6KB2, RTL8A,
RUNX1, SACS, SALL3, SBK1, SEL1L2, SETDB1, SF3A2, SIGLEC12, SIX4, SLC11A2, SLC17A1, SLC22A16, SLC5A4, SLC6A1, SLC6A11, SLCO1B3, SLITRK6, SP4, SPTB, SRSF12, ST6GALNAC4, STAT5B, STT3A, STX11, STXBP5L,
SV2C, SYNE1, SZT2, TCP1, TDP2, TENM2, TENM4, TIGD3, TMEM127, TNRC6A, TP53, TPP2, TRAF6, TRIM42, TRIM64C, TRPV1, TTC39C, TTN, TUBA4A, TUBD1, TXNL1, UBE2V2, UBE3B, UBR4, UGT2B15,
USP13, USP21, UTP20, VIT, WASHC4, WDR1, WDR11, WDR17, WDR89, WFS1, WRN, XIRP1, YIF1A, ZFPL1, ZNF25, ZNF257, ZNF28, ZNF44, ZNF57, ZNF571, ZNF618, ZNF692, ZNF736, ZNF850, ZNF852,
ZSCAN21
